# Endometrial Stromal Sarcoma

Organism: Homo sapiens
Source: Harmonizome dataset DisGeNET Gene-Disease Associations
Set type: disease
Association: gene-disease associations curated from genetic association studies
Measurement: genetic association by data aggregation from genome-wide association and other genetic association studies

Genes (71):
- NUTM2B (NUT family member 2B)
- B2M (beta-2-microglobulin)
- CRP (C-reactive protein)
- HDAC1 (histone deacetylase 1)
- ABL1 (ABL proto-oncogene 1, non-receptor tyrosine kinase)
- BCOR (BCL6 corepressor)
- ARID1A (AT-rich interaction domain 1A)
- MEAF6 (MYST/Esa1 associated factor 6)
- TBP (TATA-box binding protein)
- BRD8 (bromodomain containing 8)
- CALD1 (caldesmon 1)
- UBC (ubiquitin C)
- KIT (KIT proto-oncogene, receptor tyrosine kinase)
- DIDO1 (death inducer-obliterator 1)
- TTR (transthyretin)
- CD38 (CD38 molecule)
- PDGFRA (platelet derived growth factor receptor alpha)
- ZC3H7B (zinc finger CCCH-type containing 7B)
- DIO1 (iodothyronine deiodinase 1)
- HHAT (hedgehog acyltransferase)
- CCND1 (cyclin D1)
- JAG1 (jagged canonical Notch ligand 1)
- HPRT1 (hypoxanthine phosphoribosyltransferase 1)
- ACTB (actin beta)
- ZC3H7A (zinc finger CCCH-type containing 7A)
- TGFBR1 (transforming growth factor beta receptor 1)
- PPP4C (protein phosphatase 4 catalytic subunit)
- ALB (albumin)
- TP53 (tumor protein p53)
- YWHAE (tyrosine 3-monooxygenase/tryptophan 5-monooxygenase activation protein epsilon)
- PHF1 (PHD finger protein 1)
- NUTM2A (NUT family member 2A)
- GSTZ1 (glutathione S-transferase zeta 1)
- C10orf67 (chromosome 10 open reading frame 67)
- CAV1 (caveolin 1)
- SUZ12 (SUZ12 polycomb repressive complex 2 subunit)
- EGFR (epidermal growth factor receptor)
- EPC1 (enhancer of polycomb 1)
- MBTD1 (mbt domain containing 1)
- BTBD8 (BTB domain containing 8)
- MTTP (microsomal triglyceride transfer protein)
- TNF (tumor necrosis factor)
- EZHIP (EZH inhibitory protein)
- PCLAF (PCNA clamp associated factor)
- PRPF31 (pre-mRNA processing factor 31)
- CDKN2A (cyclin dependent kinase inhibitor 2A)
- PGR (progesterone receptor)
- SLC7A10 (solute carrier family 7 member 10)
- DES (desmin)
- PDGFRB (platelet derived growth factor receptor beta)
- IL6 (interleukin 6)
- NTRK1 (neurotrophic receptor tyrosine kinase 1)
- GNRHR (gonadotropin releasing hormone receptor)
- NUTM2D (NUT family member 2D)
- JAZF1 (JAZF zinc finger 1)
- VIM (vimentin)
- TKTL1 (transketolase like 1)
- CYP19A1 (cytochrome P450 family 19 subfamily A member 1)
- CTNNB1 (catenin beta 1)
- AR (androgen receptor)
- HDAC2 (histone deacetylase 2)
- AMHR2 (anti-Mullerian hormone receptor type 2)
- SFRP4 (secreted frizzled related protein 4)
- MED12 (mediator complex subunit 12)
- HMBS (hydroxymethylbilane synthase)
- MME (membrane metalloendopeptidase)
- KDR (kinase insert domain receptor)
- IFITM1 (interferon induced transmembrane protein 1)
- HSPA4 (heat shock protein family A (Hsp70) member 4)
- ALK (ALK receptor tyrosine kinase)
- ESR1 (estrogen receptor 1)

Link: https://www.disgenet.org/browser/0/1/0/C0206630
